Organism: Xenopus tropicalis
Source: Alliance of Genome Resources disease annotations
Evidence codes: IEA electronic annotation

Associated genes (1):
- kcnj11 (potassium inwardly rectifying channel subfamily J member 11): implicated via orthology, IEA based on KCNJ11 (Hsa)

Disease: familial hyperinsulinemic hypoglycemia 2
A hyperinsulinemic hypoglycemia characterized by autosomal recessive inheritance of severe hyperinsulinemic hypoglycemia that is resistant to diazoxide treatment that has material basis in mutation in the KCNJ11 gene on chromosome 11p15.1.
Identifier: DOID:0070218
Synonyms: autosomal recessive hyperinsulinemic hypoglycemia due to Kir6.2 deficiency; HHF2
Parent terms: is a autosomal dominant disease; is a autosomal recessive disease; is a hyperinsulinemic hypoglycemia
